Organism: Drosophila melanogaster
Source: singleCellBase
Tissue: Ureters and lower tubules

Markers, PMID 32175841 (4):
Alp4, ct, salt, Uro

Cell type: Principal cells, Ureters and lower tubules
Papers: An abundant quiescent stem cell population in Drosophila Malpighian tubules protects principal cells from kidney stones
